Hypotrichosis
Homo sapiens, Enrichr library GeDiPNet 2023

Set type: genes associated with a disease
Resource: http://gedipnet.bicnirrh.res.in/

Genes (61):
- RECQL4 (RecQ like helicase 4)
- EDA (ectodysplasin A)
- SULT2B1 (sulfotransferase family 2B member 1)
- GJB6 (gap junction protein beta 6)
- DSG4 (desmoglein 4)
- RPL21 (ribosomal protein L21)
- KRT86 (keratin 86)
- KRT74 (keratin 74)
- GJA1 (gap junction protein alpha 1)
- KRT25 (keratin 25)
- ANTXR1 (ANTXR cell adhesion molecule 1)
- LIPN (lipase family member N)
- TP63 (tumor protein p63)
- NIPAL4 (NIPA like domain containing 4)
- HR (HR lysine demethylase and nuclear receptor corepressor)
- COL11A1 (collagen type XI alpha 1 chain)
- GSN (gelsolin)
- ABCA12 (ATP binding cassette subfamily A member 12)
- POLR3A (RNA polymerase III subunit A)
- ST14 (ST14 transmembrane serine protease matriptase)
- PIK3R1 (phosphoinositide-3-kinase regulatory subunit 1)
- ZMPSTE24 (zinc metallopeptidase STE24)
- XYLT1 (xylosyltransferase 1)
- KRT83 (keratin 83)
- PIGL (phosphatidylinositol glycan anchor biosynthesis class L)
- ALOX12B (arachidonate 12-lipoxygenase, 12R type)
- KRT71 (keratin 71)
- CYP4F22 (cytochrome P450 family 4 subfamily F member 22)
- EDA2R (ectodysplasin A2 receptor)
- SMARCA2 (SWI/SNF related BAF chromatin remodeling complex subunit ATPase 2)
- WNT10A (Wnt family member 10A)
- EDAR (ectodysplasin A receptor)
- MBTPS2 (membrane bound transcription factor peptidase, site 2)
- EDARADD (EDAR associated via death domain)
- ALOXE3 (arachidonate epidermal lipoxygenase 3)
- SDR9C7 (short chain dehydrogenase/reductase family 9C member 7)
- HOXC13 (homeobox C13)
- SNRPE (small nuclear ribonucleoprotein polypeptide E)
- DSG1-AS1 (DSG1 antisense RNA 1)
- APCDD1 (APC down-regulated 1)
- SOX18 (SRY-box transcription factor 18)
- RB1 (RB transcriptional corepressor 1)
- CLMP (CXADR like cell adhesion molecule)
- KDF1 (keratinocyte differentiation factor 1)
- DSC3 (desmocollin 3)
- LIPH (lipase H)
- LSS (lanosterol synthase)
- RNU4ATAC (RNA, U4atac small nuclear)
- PERP (p53 apoptosis effector related to PMP22)
- TGM1 (transglutaminase 1)
- DSG1 (desmoglein 1)
- LMNA (lamin A/C)
- KRT81 (keratin 81)
- CANT1 (calcium activated nucleotidase 1)
- LPAR6 (lysophosphatidic acid receptor 6)
- PKP1 (plakophilin 1)
- CLDN1 (claudin 1)
- CDH3 (cadherin 3)
- FLNA (filamin A)
- TRAF6 (TNF receptor associated factor 6)
- TRPV3 (transient receptor potential cation channel subfamily V member 3)
